Organism: Homo sapiens
Source: miEAA, NPInter mature

microRNAs (2):
- hsa-miR-193b-3p
- hsa-miR-8075

microRNA set: TPX2
